# Elevated circulating palmitoleylcarnitine concentration

Organism: Homo sapiens
Source: Human Phenotype Ontology gene annotations

The concentration palmitoleylcarnitine (hexadecenoylcarnitine or C16:1) in the blood circulation is above the upper limit of normal.

Genes with this phenotype in their diseases (3):
- MCEE (methylmalonyl-CoA epimerase): methylmalonic acidemia due to methylmalonyl-CoA epimerase deficiency (OMIM:251120, 1/1)
- MMACHC (metabolism of cobalamin associated C): Methylmalonic acidemia with homocystinuria, type cblC (ORPHA:79282, very frequent)
- LMBRD1 (LMBR1 domain containing 1): Methylmalonic acidemia with homocystinuria type cblF (ORPHA:79284, very frequent)

Identifier: HP:0031544
Synonyms: Elevated plasma palmitoleylcarnitine, C16:1
Parent terms: is a Elevated circulating C16 acylcarnitine concentration
